photoreceptor disc membrane
Homo sapiens, Harmonizome dataset COMPARTMENTS Text-mining Protein Localization Evidence Scores

Ovally-shaped membranous stack located inside the photoreceptor outer segment, and containing densely packed molecules of the photoreceptor protein rhodopsin that traverse the lipid bilayer. Disc membranes are apparently derived from the plasma membrane in the region of the cilium that connects the photoreceptor outer segment to the inner segment. (Gene Ontology, GO_0097381)

Set type: cellular component
Association: protein-cellular component associations from automated text-mining of biomedical literature
Measurement: association by text-mining

Genes (12):
ATP8A2, RGS9BP, S100A1, RHO, PDC, PRPH2, GNB5, S100B, ROM1, GUCY2C, NPR1, PLEK
